Organism: Caenorhabditis elegans
Source: WormBase phenotype annotations

Genes whose perturbation gives this phenotype (2):
- egli-1 (Transmembrane protein 41 homolog): (allele) WBPaper00058949; (RNAi) WBPaper00058949
- dyf-13 (Intraflagellar transport protein 56 homolog): (allele) WBPaper00002087

Further genes annotated to more specific terms (113):
- rgs-3 (RGS domain-containing protein;Regulator of G-protein signaling rgs-3)
- dyf-2 (WD repeat-containing protein dyf-2)
- dyf-6 (Intraflagellar transport protein 46 homolog)
- odr-2 (Homolog of Odr-2 (Two);Protein quiver;Protein sleepless)
- gpc-2 (G protein gamma domain-containing protein)
- daf-10 (Intraflagellar transport protein 122 homolog)
- gcy-22 (Receptor-type guanylate cyclase gcy-22)
- Y48G1A.8
- dyf-4 (Protein dyf-4)
- tbb-4 (Tubulin beta-4 chain)
- mec-1 (BPTI/Kunitz inhibitor domain-containing protein;CRE-MEC-1 protein;Papilin)
- mor-1
- dyf-1 (Tetratricopeptide repeat protein 30 homolog)
- skn-1 (BZIP domain-containing protein;Protein skinhead-1)
- nrf-5 (Nose resistant to fluoxetine protein 5)
- che-6 (Cyclic nucleotide-binding domain-containing protein)
- vab-3 (Paired box protein 6 homolog)
- mps-1 (MiRP K channel accessory Subunit)
- osm-6 (Intraflagellar transport protein 52 C-terminal domain-containing protein)
- wdr-60 (WD Repeat protein)
- unc-86 (Transcription factor unc-86)
- kvs-1 (BTB domain-containing protein)
- osm-5 (Intraflagellar transport protein 88 homolog)
- oxi-1 (Ubiquitin-protein ligase E3B)
- R13H8.4 (ncRNA)
- qua-1 (Protein qua-1)
- che-1 (C2H2-type domain-containing protein;Transcription factor che-1)
- odr-8 (Ufm1-specific protease)
- gcy-6 (Receptor-type guanylate cyclase gcy-6)
- cmd-1 (Calmodulin;EF-hand domain-containing protein)
- che-3 (Cytoplasmic dynein 2 heavy chain 1)
- dyf-7 (Protein dyf-7)
- lin-45 (Raf homolog serine/threonine-protein kinase)
- dyf-5 (Serine/threonine-protein kinase dyf-5)
- che-10 (Rootletin)
- tax-4 (Cyclic nucleotide-gated channel)
- che-12 (Crescerin-like protein che-12)
- osm-1 (Intraflagellar transport protein osm-1)
- exp-1 (Gamma-aminobutyric acid receptor exp-1)
- R13H8.3 (ncRNA)
- che-2 (WD_REPEATS_REGION domain-containing protein)
- tax-2 (Cyclic nucleotide-binding domain-containing protein)
- egl-32
- apl-1 (Amyloid-beta-like protein)
- ttx-7 (Inositol monophosphatase ttx-7)
- mec-8 (RRM domain-containing protein)
- che-13 (Intraflagellar transport protein che-13)
- daf-16 (Forkhead box protein O)
- che-7 (Innexin)
- inx-19 (Innexin-19)
- cdkr-3 (CDK5RAP3 protein homolog)
- osm-3 (Osmotic avoidance abnormal protein 3)
- lsy-6 (ncRNA)
- daf-6 (SSD domain-containing protein)
- odr-7 (Nuclear hormone receptor family member odr-7)
- kars-1 (Lysine--tRNA ligase)
- gcy-14 (Receptor-type guanylate cyclase gcy-14)
- dyf-3 (Clusterin-associated protein 1 homolog)
- che-11 (WD_REPEATS_REGION domain-containing protein)
- ceh-36 (Homeobox protein ceh-36)
- kap-1 (Kinesin-associated protein)
- hyls-1 (Centriolar and ciliogenesis-associated protein hyls-1;Hydrolethalus syndrome protein 1 homolog)
- odr-5
- dyf-9
- atp-3 (Oligomycin sensitivity conferral protein)
- gcy-28 (Receptor-type guanylate cyclase gcy-28)
- vha-6 (V-type proton ATPase 116 kDa subunit a 3)
- dyf-11 (TRAF3-interacting protein 1)
- mec-2 (Band 7 domain-containing protein;Mechanosensory protein 2)
- ctbp-1 (C-terminal-binding protein 1)
- gcy-1 (Receptor-type guanylate cyclase gcy-1)
- tba-5 (Tubulin alpha chain)
- che-16
- heri-1 (Chromo domain-containing protein)
- odr-6
- ptc-1 (Protein patched homolog 1;SSD domain-containing protein)
- str-2 (Serpentine receptor class r-10)
- R13H8.5 (ncRNA)
- ocr-2 (Ion transport domain-containing protein)
- F26D11.17 (ncRNA)
- daf-19 (RFX-like transcription factor daf-19)
- ncs-1 (Neuronal calcium sensor 1)
- daf-7 (Dauer larva development regulatory growth factor daf-7)
- tax-6 (Serine/threonine-protein phosphatase 2B catalytic subunit)
- gcy-4 (Receptor-type guanylate cyclase gcy-4)
- C32C4.16 (uncharacterized protein)
- R13H8.6
- odr-3 (Guanine nucleotide-binding protein alpha-17 subunit)
- myrf-1 (Myelin regulatory factor homolog 1, N-terminal)
- nsy-1 (Mitogen-activated protein kinase kinase kinase nsy-1;mitogen-activated protein kinase kinase kinase)
- unc-7 (Innexin;Innexin unc-7)
- daf-25 (Dauer abnormal formation protein 25)
- mdss-1 (Recep_L_domain domain-containing protein)
- C42D8.13 (ncRNA)
- mor-2
- odr-1 (guanylate cyclase)
- osm-9 (Ion transport domain-containing protein)
- ptl-1 (Microtubule-associated protein)
- che-14 (SSD domain-containing protein)
- W02B3.8 (ncRNA)
- frh-1 (Frataxin, mitochondrial)
- rpi-2 (Protein XRP2)
- grk-2 (G protein-coupled receptor kinase 2)
- gpc-1 (Guanine nucleotide-binding protein subunit gamma)
- olrn-1 (G_PROTEIN_RECEP_F1_2 domain-containing protein)
- egl-4 (cGMP-dependent protein kinase;cGMP-dependent protein kinase egl-4)
- daf-12 (Nuclear hormone receptor HR3;Nuclear hormone receptor family member daf-12)
- odr-10 (Serpentine receptor class r-10)
- daf-11 (Receptor-type guanylate cyclase daf-11;guanylate cyclase)
- odr-4 (Odorant response abnormal protein 4)
- uba-5 (Ubiquitin-like modifier-activating enzyme 5)
- let-60 (Ras protein let-60)
- mek-2 (Dual specificity mitogen-activated protein kinase kinase mek-2)

Phenotype: positive chemotaxis defective
Variations in the movement towards typically attractive chemicals.
Identifier: WBPhenotype:0000015
Parent terms: is a positive chemotaxis variant
Child terms with annotated genes: odorant positive chemotaxis defective (68); aqueous positive chemotaxis defective (68); acetate chemotaxis defective (1); ammonium chemotaxis defective (3)
